# structural molecule activity

Organism: Macaca mulatta
Source: Gene Ontology annotations
Aspect: molecular function
Further genes annotated only to more specific terms: 624
Evidence codes: IBA biological aspect of ancestor; IEA electronic annotation

The action of a molecule that contributes to the structural integrity of a complex.

Genes annotated directly (4):
- DSP (desmoplakin): enables, IBA; IEA
- POPDC1 (popeye domain cAMP effector 1): enables, IBA; IEA
- PPL (periplakin): enables, IEA; IBA
- SEC13 (SEC13 homolog, nuclear pore and COPII coat complex component): enables, IBA; IEA

Genes annotated directly: enables, IEA (146):
A0A5F7ZC49, A0A5F7ZHW8, A0A5F8A465, A0A5F8AMX2, ACTN1, ACTN2, ARCN1, ATP5F1D, B2M, BFSP1, BFSP2, CDC45, CDC50A, CEP192, CLDN1, CLDN10, CLDN11, CLDN14, CLDN15, CLDN16, CLDN18, CLDN19, CLDN20, CLDN22, CLDN23,
CLDN24, CLDN25, CLDN3, CLDN4, CLDN5, CLDN6, CLDN7, CLDN8, CLTA, CLTB, CLTC, CLTCL1, COPA, COPB1, COPB2, COPE, COPG1, COPG2, CROCC, CRYAA, CRYAB, CTNNA1, CTNNA2, DES, EPB41,
EPB41L1, EPB41L2, EPB41L3, F6Z8S4, F7GPG9, F7GUQ6, FGB, FGG, GFAP, HMGCL, HMOX1, IBSP, IFFO1, IFFO2, INA, KRT1, KRT10, KRT12, KRT13, KRT15, KRT16, KRT17, KRT18, KRT19, KRT2,
KRT20, KRT222, KRT23, KRT24, KRT25, KRT26, KRT27, KRT28, KRT3, KRT32, KRT33A, KRT35, KRT36, KRT37, KRT39, KRT4, KRT40, KRT5, KRT7, KRT71, KRT72, KRT73, KRT74, KRT75, KRT76,
KRT78, KRT79, KRT8, KRT80, KRT82, KRT84, KRT85, KRT86, KRT9, KRTAP29-1, LAD1, LMNA, LMNB1, LMNB2, LOC100424162, LOC114670950, LOC697511, LOC704989, LOC705939, LOC706063, LOC706173, LOC706390, LOC718942, LOC718983, NEFH,
NEFL, NEFM, NES, OC90, OLFM4, OTOG, PLEC, PRPH, SEH1L, SNTA1, SNTB1, SNTB2, SNTG1, SNTG2, STX2, SYNC, SYNM, TGM3, TTN, VCL, VIM

Genes annotated directly: enables, IBA (17):
- A0A5F7ZBM9
- ACTL7A (actin like 7A)
- ACTL7B (actin like 7B)
- ARC (activity regulated cytoskeleton associated protein)
- DST (dystonin)
- EVPL (envoplakin)
- GPS1 (G protein pathway suppressor 1)
- MACF1 (microtubule actin crosslinking factor 1)
- POPDC2 (popeye domain cAMP effector 2)
- POPDC3 (popeye domain cAMP effector 3)
- PSMD13 (proteasome 26S subunit, non-ATPase 13)
- PSMD6 (proteasome 26S subunit, non-ATPase 6)
- SEC31A (SEC31 homolog A, COPII coat complex component)
- SEC31B (SEC31 homolog B, COPII coat complex component)
- UPK1B (uroplakin 1B)
- UPK2 (uroplakin 2)
- VPS25 (vacuolar protein sorting 25 homolog)

Identifier: GO:0005198
Parent terms: is a molecular_function
Child terms with annotated genes: structural constituent of ribosome (279); structural constituent of cytoskeleton (66); extracellular matrix structural constituent (73); structural constituent of eye lens (24); structural constituent of bone (1); structural constituent of muscle (28); structural constituent of nuclear pore (21); structural constituent of myelin sheath (6); structural constituent of skin epidermis (49); structural constituent of chromatin (59); structural molecule activity conferring elasticity (6); structural constituent of synapse (29); structural constituent of cytoplasmic lattice (3); protein complex scaffold activity (58); structural constituent of proteasome (13); structural constituent of nuclear lamina (2)
